# autosomal dominant nonsyndromic deafness 89

Organism: Xenopus laevis
Source: Alliance of Genome Resources disease annotations
Evidence codes: IEA electronic annotation

An autosomal dominant nonsyndromic deafness that has material basis in heterozygous mutation in the ATOH1 gene on chromosome 4q22.

Associated genes (2):
- atoh1.L (atonal bHLH transcription factor 1 L homeolog): implicated via orthology, IEA based on ATOH1 (Hsa)
- atoh1.S (atonal bHLH transcription factor 1 S homeolog): implicated via orthology, IEA based on ATOH1 (Hsa)

Identifier: DOID:0070612
Synonyms: ATOH1-RELATED CONDITION; Deafness, autosomal dominant 89; DFNA89; HEARING LOSS, AUTOSOMAL DOMINANT 89
Parent terms: is a autosomal dominant nonsyndromic deafness
